Gene list: grik4
Organism: Homo sapiens
Source: Harmonizome dataset GeneRIF Biological Term Annotations
Set type: biological term
Association: gene-biological term associations from literature-supported statements describing functions of genes
Measurement: association by literature curation
glutamate receptor, ionotropic, kainate 4. This gene encodes a protein that belongs to the glutamate-gated ionic channel family. Glutamate functions as the major excitatory neurotransmitter in the central nervous system through activation of ligand-gated ion channels and G protein-coupled membrane receptors. The protein encoded by this gene forms functional heteromeric kainate-preferring ionic channels with the subunits encoded by related gene family members. Alternatively spliced transcript variants encoding different isoforms have been found for this gene. [provided by RefSeq, Sep 2013] (NCBI Entrez Gene Database, 2900)

Genes (2):
- KCNJ5 (potassium inwardly rectifying channel subfamily J member 5)
- GRIK4 (glutamate ionotropic receptor kainate type subunit 4)
